Phenotype: Abnormal hard palate morphology
Species: Homo sapiens
Database: Human Phenotype Ontology gene annotations
Identifier: HP:0100737
Synonyms: Abnormality of the hard palate
Parent terms: is a Abnormal palate morphology
Child terms with annotated genes: Short hard palate (4); Torus palatinus (6); Cleft hard palate (73)

Genes with this phenotype in their diseases (2):
- PDE11A (phosphodiesterase 11A): Carney complex (ORPHA:1359, occasional)
- PRKAR1A (protein kinase cAMP-dependent type I regulatory subunit alpha): Carney complex (ORPHA:1359, occasional)

Further genes annotated to more specific terms (82):
FKTN, COL2A1, CDT1, POMT2, KRAS, DHCR24, COL4A1, ESS2, FKRP, AMMECR1, BCOR, B3GALNT2, KAT5, ORC4, LRP6, POMK, HYLS1, DGCR8, ORC1, RAD21, PIEZO2, KCTD1, PRR12, GMNN, SMAD4,
MAP2K1, CTNNB1, SIAH1, RNU4ATAC, POMGNT1, SOX9, CDH11, SON, ORC6, CARS1, MAP2K2, HS2ST1, LARGE1, HYAL1, GDF11, RXYLT1, GNPAT, TCTN3, DGCR6, KAT6B, RPS23, STAG2, PPP2R5D, GLI2, WNT5A,
PTDSS1, ZBTB20, SHH, DAG1, LRP5, POMGNT2, SNRPB, CDC45, CRPPA, PRKAR1B, SIX3, ZMPSTE24, BRAF, HAAO, KIF7, FOXP2, DGCR2, WBP11, POMT1, TBX1, AMER1, BICRA, CUL3, B4GAT1, TP63,
LMNA, DVL1, SOX6, ZEB2, SET, SMCHD1, CDC6
